Transcription factor: ZFP69B (ZFP69 zinc finger protein B)
Species: Homo sapiens
Database: ChEA3 tissue library, all tissues
Content: genes co-expressed with the factor in samples of this tissue

Co-expressed genes (300):
PIP4K2B ASTN1 GPATCH8 RP11-19G24.2 RP5-1041C10.3 TCAF2P1 PTP4A1P3 CTD-2027I19.2 ZNF554 RPL35AP3 RNF112 RP3-461F17.1 ODR4 HSPD1P11 CHDH RP5-875O13.6 CCDC171 RP11-454P7.1 TAS2R14 FCF1P6 VPS33B TACR1 TRBV7-6 AASDH ZNF138
SUPT16H AC073109.2 LRRC8B DOK6 RP11-335E14.1 PPP1R15B AF165138.7 CTC-338M12.13 VTI1BP1 FOXJ3 CTD-3145H4.1 MSH6 UBE2D1 RP11-611O2.2 RP11-259P15.4 SH3BP5 SAMD7 ZNF502 NAA30 RUFY2 RHOT1P3 OR10AE1P ATOH1 ISCA2P1 TET1
RP11-746M1.2 GSTA4 POU6F1 TAS2R13 VKORC1L1 IL22RA2 TRAPPC6B NRIP2 ATAT1 CLASP2 SRSF7 KLHL2P1 AC098826.5 POU3F4 SMIM18 VDAC1P5 ROBO1 HECW1 AC087163.2 MRPS21 RBM12B AC007326.9 GNG2 HSDL1 CACNA1E
UBE2E3 DUSP12P1 NEUROD4 MCRIP1 MMADHC IL33 AC003002.4 INTS7 JPT1 DUSP8P5 FIP1L1 NREP C18orf32 TUT7 CCDC191 PATZ1 RP11-29O13.1 RPL21P32 PDZRN4 ZNF300 RBM28 CEP170 AL109927.1 SCN3B CHAC2
FNBP1L RP1-223H12.5 PHYHIPL RP5-875O13.7 CRMP1 SMC3 ZNF772 NKAIN3 TUBB2B ZNF253 KLHL9 ZNF268 DLX1 GPR161 MLLT11 SGIP1 WDR47 YWHAQ PCDHB18P ARPC4-TTLL3 AC126544.4 TPGS2 EIF3KP2 FASTKD1 PCDHB2
GAPDHP74 FER GRIA1 DLX6 GET1 SERTAD4BP PAK4 RP11-19N8.2 ZNF197 MTCL3 AC007041.2 PTPN4 RP3-388M5.8 PGAP1 HNRNPDL MAGED4B TRAM1L1 TUBB3 SLC35G3 GAPDHP55 TUBB NYAP2 HSF2 TET1P1 RTN1
PLPPR1 RNF216 PPIEL PARP2 ZBTB24 KCTD15 LA16C-360H6.2 CSRNP2 NLGN4Y NUDT21 CTD-2290C23.2 MSANTD3-TMEFF1 REXO1L12P TIMM9P2 RP11-730B22.1 METTL4 ZNF454 TUBGCP4 TUBB8P8 MAP2 ANKRD46 STMN1 GAD1 KLHL7 BMS1P11
SECISBP2 CLK3P2 RP11-15B24.5 ATAD1 CBX5 GUCA1B HMGB1P45 MACROH2A2 SPATA31A6 ZNF614 ZNF281 NEXMIF RP11-124L9.2 AC005014.5 ACTL6B PTPRD SLC16A14 ZFP30 WDR20 TRIM26BP POTEF TMEM267 FAM197Y9 HACD3 CTA-246H3.11
SYS1-DBNDD2 SLC25A46 GLUD1P3 TRAJ39 DLX5 KARS1P2 TMEM169 DLG2 ZC4H2 ZBED5 NUDT11 LCORL ZNF195 RUFY3 ATF7IP BMP8A ZNF112 EIF2B4 NELL1 SCHIP1 RP11-298C3.2 TCF4 GDAP1L1 ACVR2A BSND
ENO1P4 AC073464.11 LECT2 RBSN GTF2A2 IP6K2 DUSP18 BLCAP DSCAML1 INA G3BP2 RP11-460E7.8 AL360294.1 GDPD2 ZNF443 RP11-330H6.5 BICRA HDHD2 RP11-744K17.8 CTB-50E14.5 ZFAND2A PDE1A RND3 DNER HAUS1
RP11-19G24.1 CTD-3006G17.2 CTD-2015B23.2 LRRN1 OCIAD1 EMSY AC007560.1 NECAP1 SERTM1 PFN2 NOL4L TMTC4 EIF4G2 ADGRB3 ZNF300P1 CEP63 GDAP1 AKIRIN1 RP11-99A14.1 RBMX TERF2IP GRIK2 RIT2 TRIM36 LRFN5
SYT16 ENOPH1 TUBB2A SRP9 LEPROTL1 SHPRH SFMBT1 SFRP2 ZNF790 RP5-1053E7.3 TXNDC16 RCN2 PHAX MAPK8 PDIK1L CBY1 TAGLN3 MFAP3 RNF38 SOX5 PNPLA5 KCNH8 FZD3 MAPK10 TOP3B
